phosphatidylcholine floppase activity
Candida albicans SC5314, Gene Ontology annotations

Catalysis of the movement of phosphatidylcholine from the cytosolic to the exoplasmic leaflet of a membrane, using energy from the hydrolysis of ATP.

Identifier: GO:0090554
Synonyms: phosphatidylcholine floppase activity (cytosolic to exoplasmic leaflet)
Parent terms: is a phosphatidylcholine intramembrane carrier activity; is a floppase activity
Aspect: molecular function
Evidence codes: IGI genetic interaction

Genes annotated directly (2):
- CDR1 (ATP-binding cassette multidrug transporter): enables, IGI with CGD:CAL0000197349 PMID:11870854
- CDR2 (Cdr2p): enables, IGI with CGD:CAL0000186516 PMID:11870854
